Organism: Mus musculus
Source: Enrichr library miRTarBase 2017
Set type: experimentally supported targets of a microRNA
Resource: http://mirtarbase.mbc.nctu.edu.tw/

Genes (13):
- Asap3 (ArfGAP with SH3 domain, ankyrin repeat and PH domain 3)
- Atp2b1 (ATPase, Ca++ transporting, plasma membrane 1)
- C17ORF75
- Cdc42ep3 (CDC42 effector protein 3)
- Cep97 (centrosomal protein 97)
- Eno2 (enolase 2, gamma neuronal)
- Inka2 (inka box actin regulator 2)
- Mylk4 (myosin light chain kinase family, member 4)
- Plxna4 (plexin A4)
- Rbbp4 (retinoblastoma binding protein 4, chromatin remodeling factor)
- Tmem234 (transmembrane protein 234)
- ZNF449
- ZNF780B

Gene set: mmu-miR-5121
